DDR2 (discoidin domain receptor tyrosine kinase 2)
Homo sapiens, KEA3, STRING library

Content: functional partners from STRING

Associated proteins (524):
A1BG-AS1, ABI3BP, ABL1, ACAN, ACTA2, ADAM12, ADAMTS1, ADAMTS12, ADAMTS14, ADAMTS3, ADAMTS4, ADAMTS5, ADAMTSL1, ADGRB3, AEBP1, AGAP2, AGER, AK7, AKT1, ALB, ALK, ALS2, ALX1, AMD1, ANGPTL2,
ANTXR1, APOM, APP, ARID1A, ARID1B, ASCL4, ASPN, ATF4, ATF5, ATM, ATP23, AXL, B3GALT2, B4GALNT1, BAHCC1, BBS10, BCAR1, BDNF, BECN1, BEST3, BGN, BMP1, BMP4, BMP7, BMPR1A,
BRAF, BRCA1, C1QTNF1, CALD1, CAV1, CAVIN1, CBLB, CCDC6, CCDC80, CCL2, CCN1, CCN2, CCN4, CCN6, CCND1, CCNJ, CCT2, CCT3, CCT5, CD101, CD248, CD34, CD44, CD5L, CD93,
CDC42, CDH1, CDH11, CDH17, CDH2, CDH5, CDKN2A, CEMIP, CFAP54, CHAC1, CHD8, CHORDC1, CHST14, CLEC3B, CLTB, CNN1, COL10A1, COL11A1, COL11A2, COL12A1, COL13A1, COL14A1, COL15A1, COL16A1, COL18A1,
COL1A1, COL1A2, COL24A1, COL27A1, COL2A1, COL3A1, COL4A1, COL4A2, COL4A6, COL5A1, COL5A2, COL5A3, COL6A1, COL6A2, COL6A3, COL7A1, COL9A1, COMP, COPZ2, CRYAB, CSF1, CSF1R, CSPG4, CTNNB1, CXCL12,
CYB5R1, CYGB, CYSTM1, DCN, DCTD, DDAH1, DKK1, DKK2, DKK3, DLC1, E2F7, EDNRA, EFEMP1, EFEMP2, EFNA2, EFNB2, EGF, EGFR, EIF2AK3, ELF3, ELN, EMILIN1, EML4, EMP1, ENG,
EPB41L4A, EPHA1, EPHA10, EPHA2, EPHA3, EPHB1, EPHB3, EPHB6, ERBB2, ERBB3, ERBB4, ESR1, EXTL2, EZH2, FA2H, FAM174B, FAP, FAT1, FAT3, FAT4, FBLN2, FBN1, FBXL7, FBXW7, FERMT2,
FGD4, FGD6, FGF1, FGF13, FGF17, FGF2, FGF7, FGFR1, FGFR2, FGFR3, FIBIN, FKBP10, FLNC, FLT1, FLT3, FLT4, FMOD, FN1, FOXC2, FOXF1, FOXF2, FRAT1, FRMD6, FRS2, FSTL1,
FURIN, FUS, GAPDH, GAS6, GATA4, GDF5, GJA1, GJA5, GJC1, GLIPR1, GNA11, GNAQ, GNAS, GNE, GNG11, GP6, HAND2, HAS2, HES1, HEY2, HGF, HLA-DMA, HMCN1, HMGA2, HOXB5,
HOXB7, HRAS, HSPB6, HSPB7, HSPG2, HTRA1, IDH1, IDH2, IGF1, IGF1R, IGF2, IGFBP3, IGFBP4, IGFBP5, IGSF10, IHH, IL17D, IL6, INPPL1, INS, INSRR, ISLR, ITGA1, ITGA11, ITGA2,
ITGB1, ITGBL1, ITPKB, ITPKC, JAG1, KANK2, KCNG1, KDM8, KDR, KEAP1, KIF26B, KIF5B, KIRREL1, KIT, KITLG, KMT2C, KMT2D, KRAS, KRT7, LAIR1, LAIR2, LAMA2, LAMA4, LAMB1, LAMC1,
LMOD1, LMTK2, LMTK3, LOX, LOXL1, LOXL2, LOXL4, LRP1, LRP4, LRRC10, LRTM3, LTBP2, LUM, LYPLA2, MAP2K1, MAP2K7, MAPK1, MAPK11, MATN3, MDM2, MEF2C, MEIOC, MET, METTL1, METTL25,
MFAP4, MFSD6, MMP1, MMP13, MMP14, MMP16, MMP19, MMP2, MMP3, MMP7, MMP8, MMP9, MOXD1, MPRIP, MRC2, MRGPRF, MRPL11, MSRB3, MST1R, MTSS2, MUSK, MXRA5, MXRA8, MYC, MYCN,
MYH11, MYH6, MYL2, MYL7, MYOCD, MYOF, NAPSA, NAV2, NAV3, NCK1, NCK2, NELL1, NF1, NFE2L2, NID1, NID2, NKX2-1, NKX2-5, NNMT, NOTCH1, NPM1, NPPA, NR2F1, NR2F2, NRAS,
NT5E, NT5M, NTRK1, NTRK2, NTRK3, ODAD2, OR51D1, OR5V1, OS9, OSM, P4HA1, P4HA2, PAMR1, PARVA, PAWR, PCDH18, PCOLCE, PDCD1LG2, PDGFA, PDGFD, PDGFRA, PDGFRB, PDZRN3, PEA15, PECAM1,
PIK3CA, PIK3CG, PIK3R1, PITX1, PLCL2, PLOD1, PLOD2, PLOD3, PMP22, POSTN, PPID, PPIL3, PRRX1, PRSS12, PSMF1, PTCH1, PTEN, PTGES, PTGFR, PTGFRN, PTK7, PTN, PTPDC1, PTPN11, PTPRB,
PTPRC, PTPRM, PTPRQ, PTPRR, PTPRT, RAC2, RAC3, RARA, RARB, RARG, RET, REV3L, RHOA, RNF5, RORA, ROS1, RSPH1, RUNX2, RXRG, RYK, S100A4, SBNO1, SCARF2, SDC3, SDC4,
SERPINE1, SERPINH1, SGCD, SHC1, SHC2, SHC3, SLC16A10, SLC16A2, SLC34A2, SLC35D1, SLPI, SMAD2, SMAD3, SMAD4, SMARCB1, SMC4, SNAI1, SNAI2, SOX2, SOX9, SPARC, SPATA2L, SPDYA, SPINK13, SPOCK1,
SPP1, SPRTN, SRC, SRPX, SRPX2, STAT3, STK11, STYK1, SULF1, SVEP1, SYDE1, SYT1, SYT2, TAC3, TACR3, TAGLN, TBX18, TBX2, TBX20, TBX3, TBX5, TCF21, TEK, TENM3, TESC,
TGFB1, THBS1, THBS2, THY1, TIE1, TIMP1, TIMP2, TIMP3, TM4SF1, TMEM176A, TMEM176B, TNC, TNFRSF25, TNNT2, TNS1, TP53, TP63, TRMT9B, TSPAN31, TWIST1, TWIST2, TYMS, TYRO3, UAP1, UAP1L1,
UCMA, UHMK1, UNC80, USH2A, VCAM1, VCL, VEGFA, VEGFC, VIM, VRK1, VWF, WFDC2, WNT16, WNT2, WNT2B, WNT5A, WNT5B, WT1, YAP1, ZCCHC24, ZDHHC17, ZEB1, ZFC3H1, ZNF563
